# Mouse 75 Sst

Organism: Mus musculus
Source: Enrichr library Allen Brain Atlas 10x scRNA 2021
Set type: marker genes of a cell type
Resource: https://portal.brain-map.org/

Up-regulated or higher (7):
Gm31218, Gpx3, Ctnnbip1, Pde1c, Ugdh, Aff2, Gpr83

Down-regulated or lower (32):
Kcnq5, mt-Nd3, Ryr2, Pcsk2, Atrnl1, Sipa1l1, Rprml, Amph, Nell2, Ank, Cdk14, Grin2a, Prickle1, Gpr158, Ppm1e, Rplp0, Atp5f1e, Arhgef9, Camk2b, Cdh11, Nlgn1, Msra, Baiap2, Akt3, Elmod1,
Kcnip4, Sox5, Atp2b2, A830018L16Rik, Plppr4, Csmd3, Camk2a
